# budding index: increased (Calcofluor White)

Organism: Saccharomyces cerevisiae S288C
Source: Saccharomyces Genome Database phenotype annotations

Genes whose perturbation gives this phenotype (1):
- SRL3 (DNA-binding protein SRL3): null, classical genetics, α-factor block release, advanced budding in the null mutant compared to wt in synchronized cells treated with cell wall stre PMID:39819572; repressible, classical genetics, α-factor block release, advanced budding compared to wt in synchronized cells treated with cell wall stressor CFW after depl PMID:39819572

Parent terms: is a budding index: increased
